Epidermolysis Bullosa Simplex 3, Localized or Generalized Intermediate, with BP230 Deficiency
Homo sapiens, Rat Genome Database disease ontology annotations

Identifier: DOID:9001248
Synonyms: EBS3
Parent terms: is a epidermolysis bullosa simplex
Evidence codes: IAGP association of genotype and phenotype

Genes annotated directly (1):
- DST (dystonin): IAGP from ClinVar; IAGP from OMIM; IAGP from ClinVar PMID:16199547; 6 more
